Gene list: GOMF_G_PROTEIN_COUPLED_BILE_ACID_RECEPTOR_ACTIVITY
Species: Mus musculus
Database: MSigDB 2026.2.Mm, GO molecular function
Description: G protein-coupled bile acid receptor activity
Exact source: GO:0038182

Members (13):
Gpbar1 Mrgpra1 Mrgpra2a Mrgpra2b Mrgpra3 Mrgpra4 Mrgpra6 Mrgpra9 Mrgprb4 Mrgprb8 Mrgpre Mrgprx1 Mrgprx2
